Shwachman-Diamond syndrome
Homo sapiens, Enrichr library Rare Diseases GeneRIF Gene Lists

Set type: genes associated with a disease
Resource: https://www.ncbi.nlm.nih.gov/gene/about-generif

Genes (21):
- ABCA13 (ATP binding cassette subfamily A member 13)
- CAMP (cathelicidin antimicrobial peptide)
- CEBPA (CCAAT enhancer binding protein alpha)
- CEBPB (CCAAT enhancer binding protein beta)
- CFTR (CF transmembrane conductance regulator)
- DNAJC21 (DnaJ heat shock protein family (Hsp40) member C21)
- EFL1 (elongation factor like GTPase 1)
- EIF6 (eukaryotic translation initiation factor 6)
- FAS (Fas cell surface death receptor)
- FASLG (Fas ligand)
- HBG2 (hemoglobin subunit gamma 2)
- L3MBTL1 (L3MBTL histone methyl-lysine binding protein 1)
- RPS19 (ribosomal protein S19)
- RPS6KB1 (ribosomal protein S6 kinase B1)
- SBDS (SBDS ribosome maturation factor)
- SGK2 (serum/glucocorticoid regulated kinase 2)
- SPINK1 (serine peptidase inhibitor Kazal type 1)
- SRP54 (signal recognition particle 54)
- TNFRSF11B (TNF receptor superfamily member 11b)
- TPST1 (tyrosylprotein sulfotransferase 1)
- VEGFA (vascular endothelial growth factor A)
